# cellular response to hypoxia (GO:0071456)

Organism: Homo sapiens
Source: miEAA, GO Annotations mature

microRNAs (9):
- hsa-miR-106b-5p
- hsa-miR-126-3p
- hsa-miR-140-5p
- hsa-miR-146a-5p
- hsa-miR-17-5p
- hsa-miR-20a-5p
- hsa-miR-214-3p
- hsa-miR-34a-5p
- hsa-miR-448
